Transcription factor: Trl (Trithorax-like)
Organism: Drosophila melanogaster
Source: UniBind robust binding sites (part 2 of 2)
Method: ChIP-seq peaks with a well-placed motif match, within 500 bases of a transcription start site

Genes with a site, most supported first, continued:
CG32547, asRNA:CR45714, AnxB10, lncRNA:CR45610, INE-1{}6133, 17.6{}2412, Got2, Atxn7, Duox, CG2818, vri, CG9016, sens-2, CG5177, lncRNA:CR46205, CG6739, CG43394, Acbp1, dachs, tRNA:Phe-GAA-1-3, SoxN, rost, brwl, lncRNA:CR44845, CG17104,
ab, CG6770, lncRNA:CR44589, eRF3, SC35, hbt, CG46301, side-II, kek3, beat-Ic, CG4455, CG5783, CG15160, lncRNA:CR43817, Ttc19, Acn, CG10702, CG17549, Hasp, Kua, mir-4973, lncRNA:CR45347, FBtr0309624_df_nrg, FBtr0309625_df_nrg, CG31675,
CR33317, INE-1{}5355, CG8679, His4:CG31611, His3:CG31613, CG2225, HB{}2269, eEF2, INE-1{}5400, lncRNA:CR44918, 1360{}573, 1360{}6305, 1360{}6329, 1360{}6353, 1360{}6354, 1360{}2788, 1360{}3651, Doc3{}3842, INE-1{}3216, INE-1{}3218, 1360{}3677, 1360{}2541, 1360{}666, CG14591, tRNA:Arg-ACG-1-1,
Cr1a{}708, Rt1c{}1823, invader3{}751, Adk3, CG12164, Optix, CG12769, FBgn0033356, FBgn0053199, Mmp2, KCNQ, Ndg, Fbl6, Tapdelta, pyr, reb, Cyp301a1, Amph, lncRNA:CR45279, lncRNA:CR43909, lncRNA:CR45266, Vmat, Sdb, Ih, PRAS40,
Asx, snoRNA:Me28S-C3227b, snoRNA:Me28S-C3227a, snoRNA:Me18S-C1366, Uhg5, Dro, jef, Cyp6a17, Cyp6a20, Hr51, Ufc1, cato, knon, Picot, Cbp53E, CG43103, Mapmodulin, pAbp, lncRNA:CR45147, GstE1, GstE10, GstE8, CG42855, FBgn0265625, Hs3st-A,
Jheh2, tn, 5-HT1B, mei-W68, CG8654, lncRNA:CR44651, otp, Rx, ASPP, lncRNA:CR32835, CG30411, Eglp4, Pask, Phm, slbo, spz6, NKAIN, NaCP60E, emp, lov, CG13875, dpr20, CG13912, tRNA:Glu-CTC-3-3, Elp5,
CG1275, Asciz, CG32280, ckd, lncRNA:CR45820, Teh4, Tie, Src64B, PGRP-LD, CG8519, corn, CG7546, lqf, FB{}nmo-FB-NOF, Cbl, foi, GstO1, Cpr66D, Dhpr, 412{}962, Atat, lncRNA:CR43990, lncRNA:CR43431, snoRNA:Me28S-A774b, RpS12,
dysc, stwl, CG43121, CG7255, Toll-6, INE-1{}3441, lncRNA:CR45755, CG13073, Abl, lncRNA:CR43250, Papst2, scaf6, hopper2{}1030, hopper{}1031, grim, CG4174, CG13380, tRNA:Pro-CGG-2-3, Nufip, Atg3, Sfxn2, nes, Cr1a{}1050, AcCoAS, CG12974,
pzg, Oct-TyrR, Srpk79D, Hem, IleRS, CG11241, asRNA:CR45163, lncRNA:CR45661, transib3{}4427, INE-1{}1888, INE-1{}1889, 1360{}2397, INE-1{}1898, 1360{}6361, 1360{}6380, 1360{}6388, S{}RR48379, 1360{}6428, Cr1a{}4326, opa, asRNA:CR44019, kkv, Itpr, Gasp, Osi17,
lab, pb, lncRNA:CR45906, Syt4, CG34384, wtrw, gtwin{}1846, Os-C, CD98hc, CG7900, 297{}1261, Transpac{}1262, tex, mir-4918, FBtr0309673_df_nrg, Ctr1B, lncRNA:CR46126, p, Kdm2, CG8301, Syn, Timp, lncRNA:CR44938, Phyhd1, FBgn0266446,
FBgn0266448, FBgn0266451, Leash, pros, sals, Lk6, CG18547, CG44037, CG10126, pic, B52, omd, kmr, asRNA:CR43460, Rt1b{}1356, Tm2, Rbp, Atx2, lncRNA:CR44133, Keap1, CG44257, CG7694, CG14304, Cyp12a5, CG4733,
CG42322, CG31191, Qsox2, tRNA:Leu-CAA-2-3, lncRNA:CR44092, lncRNA:CR45217, Cftr, dan, Lnk, E(spl)malpha-BFM, CG5521, eater, BOD1, trv, fkh, lncRNA:CR43126, FipoQ, TkR99D, INE-1{}3492, CG9717, Sap-r, CG1607, 1360{}1480, 1360{}1507, gw,
Sox102F, CG3777, CG13373, CG3703, rush, Actn, usp, CG4313, CG3630, mir-4962, FBtr0309621_df_nrg, FBtr0309622_df_nrg, CG44774, lncRNA:CR42794, CG33080, lncRNA:CR45531, CG1677, lncRNA:CR44357, lncRNA:CR45665, CG12155, Nek2, slpr, Corp, Zdhhc8, CG1354,
CG2961, X11Lbeta, C901, l(1)10Bb, Gapvd1, inaF-D, CG1578, CG15739, pot, Lsm12a, lncRNA:CR43960, lncRNA:CR44568, lic, Ype, CG9411, sbm, tay, eIF4H1, CG18259, Hs3st-B, CG34331, Stt3A, CG17600, CG17598, INE-1{}3752,
Cr1a{}4357, asRNA:CR45367, blood{}280, GABA-B-R3, capt, lncRNA:CR45005, lncRNA:CR45006, CG4238, tRNA:Gln-CTG-2-3, lncRNA:CR43751, Axud1, ND-B17.2, Arpc5, Drp1, CG3104, CG2991, CG8814, Ifrd1, CG33281, lncRNA:CR43928, Shaw, lectin-24A, fred, fipi, CG14024,
GluRIIA, CG11030, CG31635, Nha1, snRNP-U1-70K, CR43142, Scgalpha, wol, Acer, Tsp29Fb, lncRNA:CR44149, CG5381, INE-1{}6238, Doc{}1733, crol, firl, mir-967, FBtr0304239_df_nrg, FBtr0472779_df_nrg, Pk34A, Drep4, CG9395, CAH1, nAChRalpha5, stc,
chif, Hyls1, dl, lncRNA:CR46204, lncRNA:CR45333, lncRNA:CR44489, Faf2, Grip71, CG13082, lncRNA:CR45455, CG10462, Nf-YB, CG13970, invader3{}440, CG9331, clumsy, FBtr0445491_df_nrg, INE-1{}4119, GATE{}4850, gypsy4{}4870, INE-1{}2256, nolo, G3{}546, Rt1c{}1634, 1360{}542,
1360{}2328, 1360{}6308, 1360{}6321, 1360{}6326, 1360{}6337, 1360{}6350, 1360{}3622, transib1{}4274, 1360{}5004, gypsy8{}5165, transib4{}623, 1360{}661, ZnT41F, dpr12, tRNA:Lys-CTT-1-1, tRNA:Arg-ACG-1-3, bin3, copia{}2248, GATE{}2286, Trap1, Bap170, chk, CG45092, Eb1, BS{}759,
INE-1{}3032, Coop, asRNA:CR43723, Cyt-b5, lncRNA:CR44209, lncRNA:CR43724, kermit, Cyp4e1, Tom7, CG8046, Rab32, hig, Drep2, brp, eve, lncRNA:acal, Dyb, Taz, Or49b, Cyp9h1, NAT1, lncRNA:CR44339, bbc, SmydA-1, hbs,
hopper2{}5697, tun, CngA, Alk, snoRNA:Dek-a, Dark, CG11400, veil, eIF3c, CG10934, CG5721, Pepck2, opus{}861, CG13868, lncRNA:CR44652, Fem-1, Tmtc3, CG9752, Arms, Acox57D-d, CG15673, CG10321, pirk, CG30403, flap,
qkr58E-2, qkr58E-1, BS{}871, CG3746, CG30269, CG30273, lncRNA:CR45269, lncRNA:CR44764, robo1, retn, St3, GlyT, CG3257, CG3880, CG42851, Ance-5, lncRNA:CR44830, roo{}896, NitFhit, miple2, mthl9, galene, lncRNA:CR45747, pns, CG12104,
Oseg2, lncRNA:CR45170, Fife, FoxL1, Gad1, CG14989, Fit1, Chd64, TP53INP, CG11353, frm, TM9SF3, D19A, lncRNA:CR46000, unc-13-4A, akirin, Ank2, Clk, Nelf-E, RpL14, snoRNA:U49:66Da, hry, asRNA:CR43481, CG3529, phol,
CG3552, asRNA:CR45873, Ae2, CG43245, lncRNA:CR44545, lncRNA:CR45247, tna, OXA1L, lncRNA:CR45251, CG7368, byn, Rh7, Lmx1a, CG14107, sens, Spt20, roo{}1653, CG43246, Trl, Brd, Zip71B, 1360{}1005, INE-1{}3332, RhoGAP71E, comm,
CG12713, meru, Pka-C3, Agpat4, Mipp1, CG32170, lncRNA:CR45688, lncRNA:CR45921, lncRNA:CR45922, lncRNA:CR32194, CG34253, CG9300, Ltn1, Prp3, Mi-2, CG7365, CG32225, invader3{}1072, INE-1{}5872, chb, CG42337, P5CDh1, hopper2{}3299, 1360{}1114, gypsy4{}4423,
gypsy9{}4482, INE-1{}3353, INE-1{}3706, INE-1{}3737, nAChRalpha4, 1360{}1171, 1360{}1160, invader5{}1147, 1360{}5133, 1360{}5888, 1360{}5890, 1360{}2399, mariner2{}2921, micropia{}2987, Quasimodo{}4613, 1360{}2406, 1360{}6359, 1360{}6365, 1360{}6374, 1360{}6375, F{}RR48402, mdg3{}RR48403, 1360{}6382, 1360{}6387, 1360{}6389,
1360{}6390, 1360{}6397, invader3{}RR48343, CG1092, G6{}3774, Bari2{}1203, H{}4523, 1360{}4536, 1360{}1206, S{}1207, CtsF, Orco, NKCC, kra, MTA1-like, CG2082, jagn, CG11000, CG15186, lncRNA:CR42651, 1360{}1258, CG9626, stck, Nmdmc, Mst85C,
lncRNA:CR42549, FBXO11, Ugt35A1, CG10898, ATP8B, Desat1, CG14391, NijC, beat-Vb, Doc{}1352, CG9297, Afti, CG3610, EndoU, lncRNA:CR46028, m-cup, CG5292, Sur-8, Hmx, CG14322, lncRNA:CR46036, Prx5, CG42613, CG43732, CG10877,
SKIP, CG6726, CG17110, CG5986, Hsp68, Spps, CG13609, mask, tld, CG31370, Doc{}CHKov1[Doc1420], Ssadh, CG5890, E(spl)m2-BFM, scrib, ms(3)K81, Rb97D, ro, T48, CG31076, Cpr97Ea, woc, mir-1001, FBtr0304415_df_nrg, FBtr0472817_df_nrg,
NSD, Doa, Alg13, superdeath, Cad99C, CG7896, eEF1alpha2, 1360{}4747, 1360{}1498, gypsy4{}5462, Rad23, Fw3{}5488, lncRNA:CR44024, 1360{}1628, INE-1{}5364, S{}1513, ey, 1360{}1539, diver2{}2855, 1360{}1543, Cr1a{}1594, 1360{}1570, 1360{}4106, tyn, Mybbp1A,
RpL36, SkpA, CG3704, mus81, roo{}13, mir-4954, FBtr0309649_df_nrg, FBtr0309650_df_nrg, CG3191, 1360{}27, w, norpA, CG42594, CG15465, rg, OtopLa, Snx27, CG3108, Shmt, CG3726, Rt1a{}3090, CG3823, Agxt, CG14439, CBP,
nAChRalpha3, CG2004, CG1785, CG12075, lncRNA:CR45541, CG15247, flw, Psf3, CG1628, ras, lncRNA:CR44766, dsh, Cyp4g15, CG1572, 297{}109, CkIIbeta, lncRNA:CR32660, CG11085, asRNA:CR45621, Prx2, lncRNA:CR44620, rut, be, Gmap, para,
mbt, CG4829, wus, CG45002, CG5445, B-H2, Sh, CG15046, tgy, CG8034, et, CG14234, Nep3, INE-1{}4828, G4{}5439, CG1812, lncRNA:CR43862, CG44426, Cbs, asRNA:CR45611, 1360{}1589, invader1{}2608, Usp2, Cr1a{}4356, Cnep1r1,
INE-1{}3853, INE-1{}3854, 1360{}4351, 1360{}6433, 1360{}6437, Creld, spen, lncRNA:CR44222, CG17075, Pi3K21B, crq, shv, INE-1{}2524, PNUTS, CG4629, Iris, CG4577, CG33923, CG31928, CG17652, Npc2a, CG33543, dpr3, roo{}2620, CG10874,
CG3609, Syt1, RpS21, NTPase, Rbp9, CG3558, CG17224, CG17264, Mad, CG9664, tim, CG31955, TTLL4B, INE-1{}4982, lncRNA:CR45297, CG12194, lncRNA:CR44742, H15, DIP-eta, DIP-theta, asRNA:CR43926, eIF4A, CG9098, Fbw5, CG9147,
Kr-h1, AANATL2, retm, frj, Rchy1, Phf5a, CG31638, AkhR, CG17378, uif, Mnn1, Pvf3, CG4496, CG4502, wg, CG5171, muc, lncRNA:CR46535, Tep3, Cka, Snx6, asRNA:CR45371, CG34398, DIP-zeta, lncRNA:CR44483,
Doc{}331, Cks30A, Shawl, Apoltp, CG13117, CG4619, Datp, LManII, LManI, CG7296, Ubc2, CG31869, lncRNA:CR45724, TTLL4A, Reps, l(2)gd1, CG14933, CG44008, CG46426, Pde1c, lncRNA:CR44587, atilla, bru1, Oatp33Ea, MRP,
Vha68-1, CG16974, Edem2, CG9008, CenG1A, lncRNA:CR45352, lncRNA:CR45284, Dyrk2, wb, CG4168, yuri, wor, lncRNA:CR44974, 1360{}389, crp, lncRNA:CR45355, glu, ChLD3, Cse1, osi, tweek, Lrch, grnd, amos, CG31751,
ssp3, INE-1{}3953, CG10132, lncRNA:CR43363, CG33116, 1360{}420, sick, vls, fok, transib2{}1688, RtGEF, INE-1{}4781, INE-1{}4782, CR43158, cad, CG9338, CG14401, Mtp, INE-1{}5330, Itgbn, INE-1{}2225, nrv3, invader4{}2241, invader6{}4869, 1360{}503,
INE-1{}4205, Ac3, CG31612, INE-1{}5424, HB{}5494, INE-1{}5549, 297{}527, dunk, Clamp, 1360{}569, INE-1{}2134, G2{}2526, 1360{}6304, CG17493, 1360{}6306, Cht10, mir-2490, FBtr0304430_df_nrg, FBtr0472829_df_nrg, lncRNA:CR46450, 1360{}6313, 1360{}6318, 1360{}6322, 1360{}6323, 1360{}6324,
Yeti, l(2)41Ab, lncRNA:CR44042, 1360{}6327, 1360{}6328, gypsy12{}RR48355, 1360{}6336, 1360{}6340, 1360{}6349, 1360{}6352, 1360{}6355, 1360{}3629, gypsy12{}3770, Stalker4{}3744, 1360{}3675, diver2{}3813, Tc3{}2828, INE-1{}4348, 1360{}4553, Cr1a{}5009, Tc3{}5136, Max{}5102, INE-1{}4391, INE-1{}4432, gtwin{}2812,
HMS-Beagle2{}2814, Doc{}590, 1360{}610, Cr1a{}6064, Circe{}3093, 1360{}2914, Tc1-2{}2579, 1360{}636, GATE{}1672, Cr1a{}667, CG30440, micropia{}3400, Tc1-2{}4469, Cr1a{}1680, 1360{}702, CG1344, INE-1{}5643, INE-1{}5801, Strica, lncRNA:CR43904, INE-1{}6230, Ttc7, Rt1a{}743, G4{}2264, Debcl,
CG3420, asRNA:CR44169, coro, Cyp9b1, Spn43Ad, Aldh-III, 1360{}3450, CG1603, CG1360, scra, asRNA:CR45131, Nup50, Asap, lncRNA:CR44446, Cyp4ad1, CG8642, Cirl, CG30349, Pgi, CG8170, Ance-4, Nadk2, CG8788, CG44286, Tsen15,
asRNA:CR45132, Camta, CG1648, CG34033, asRNA:CR43948, asRNA:CR44297, CG2269, Syb, Prx6c, CG12896, whd, snoRNA:lola-a, asRNA:CR45135, INE-1{}4217, lncRNA:CR43605, CG30020, CG7737, CG9067, Vhl, Gr47b, Smyd4-3, tRNA:Thr-TGT-2-4, atos, CG13192, Sobp,
Oda, SmD3, mir-281-1, mir-281-2, FBtr0304286_df_nrg, FBtr0304287_df_nrg, FBtr0304376_df_nrg, FBtr0304377_df_nrg, CG8839, CG8501, Cpr49Ah, G5A{}4969, Lac, fdl, fra, Galphaq, CG45086, AspRS, Lfg, Nmda1, TART-A{}5006, SCCRO3, Sans, CG13326, Cap-G,
Ack-like, TppII, ND-MWFE, seq, CG17724, lncRNA:CR45312, cnn, Golgin97, stj, CG42806, Ctf4, CG8067, mir-4978, FBtr0309641_df_nrg, Sox15, CG8468, Hsc70-5, CG8531, ND-B15, Cyp6a21, Max{}5659, CG11808, dup, SRPK, Erasp,
Cep89, ATPCL, SP2353, lbk, Vha44, DAT, CG4945, CG8303, CG8910, CG30460, tRNA:Ala-TGC-2-1, CG30103, eIF3b, CG10936, CCHa1-R, CG5002, lncRNA:CR44421, jockey{}1630, Cth, Gint3, CG42306, Mctp, CG15096, lncRNA:CR43418, lncRNA:CR46234,
Phb2, CG15097, lncRNA:CR43399, CG10062, hpo, CG11200, mir-2498, mir-313, mir-312, FBtr0304257_df_nrg, FBtr0304258_df_nrg, FBtr0304437_df_nrg, FBtr0304467_df_nrg, FBtr0472754_df_nrg, FBtr0472755_df_nrg, CG9945, Hil, exu, galla-1, lncRNA:CR45148, mago, H{}2699, lncRNA:CR45150, Tim10, Ppcdc,
CG42496, CG42497, Gp150, INE-1{}2778, wrapper, CG11362, CG33143, CG42260, stl, CG13532, Nup214, ReepA, egl, pippin, Pym, SERCA, CG4324, Rsph4a, CG3163, Gpat4, Rpn8, Letm1, CG13585, CG16896, uzip,
fwd, mthl10, lncRNA:CR43969, CG13893, lncRNA:CR45811, CG9205, bab1, scf, ru, Bgb, Mettl2, Srrm234, CG2021, mRpL46, dre4, CG5687, CG46523, CG15822, ecd, CG11537, CG14966, CG32276, gry, lncRNA:CR45424, CG12017,
Drsl5, CG12016, Dpm2, asRNA:CR43916, dib, CG1265, nAChRbeta1, HDAC1, lncRNA:CR45438, CG13707, Msr-110, Usp47, kri, S6k, PXo, D19B, CG43293, Sf3b6, LanA, vvl, tow, Galphai, CG8641, form3, CG32365,
pbl, CG8281, asRNA:CR45868, Dscam4, ImpE1, CG5989, CG6282, CG13314, teq, Svip, Pdxk, Hsp23, Jarid2, asRNA:CR45804, Ubc4, vsg, ATPsynB, CG32053, ect, lncRNA:CR46006, CG34238, CG43127, E(z), Cnep1r2, CG11811,
CG7888, lncRNA:CR44723, Fuca, CG7394, mir-3642, FBtr0309670_df_nrg, FBtr0309671_df_nrg, lncRNA:CR43887, Ak1, CG4328, toe, CG10663, Hip1, CG11263, INE-1{}2715, Adk2, cmb, asRNA:CR46266, Tsp68C, Meics, upSET, CG13484, Frl, F{}994, dlp,
CG6878, lncRNA:CR43247, CG7841, CG17029, lncRNA:CR43950, CG5235, ClC-c, Taf4, X{}1011, CG4962, Agpat3, tra, Cad74A, lncRNA:noe, U4-U6-60K, CG7564, Cln3, MED19, INE-1{}4564, lncRNA:CR45936, lncRNA:CR45388, CG6865, SmydA-2, lncRNA:CR45941, lncRNA:CR45916,
Cyp305a1, cyc, Usp32, Rab8, gig, Clc, CG17233, CG6951, CG5618, lncRNA:CR45677, CG3698, tzn, Pka-R1, Ac78C, CG10510, CG10508, lncRNA:CR45674, Aef1, 1360{}1718, Cdk12, lncRNA:CR43940, Alg11, CG43980, eIF2A, P5CS,
CG14561, INE-1{}2173, laza, CG11438, lncRNA:CR46348, G4{}1095, l(3)04053, CG32459, snoRNA:Me28S-G764, 1360{}1113, F{}3800, Doc4{}3915, invader1{}3949, Cr1a{}1177, INE-1{}4033, INE-1{}3769, Stalker4{}1798, transib1{}1856, 1360{}5884, 3S18{}1870, 1360{}5886, INE-1{}5787, INE-1{}4127, GATE{}1824, G4{}5877,
1360{}5894, 1360{}4149, GATE{}2924, G6{}2953, 1360{}6362, 1360{}6364, 1360{}6369, 1360{}6373, MED21, 1360{}6376, 1360{}6379, 1360{}6385, rover{}6573, invader3{}RR48312, 1360{}6392, 1360{}6398, 1360{}6399, 1360{}6400, 1360{}6403, 1360{}6404, 1360{}6405, 1360{}6406, S{}RR46620, Doc{}RR42049, 1360{}6407,
1360{}6410, 1360{}6411, Rt1a{}RR48336, Stalker3{}6585, 1360{}6413, 1360{}6416, 1360{}6419, 1360{}6421, 1360{}6422, lncRNA:CR46141, 1360{}RR46410, RR48332, INE-1{}4671, beta-Man, INE-1{}3619, Gel, hkb, HB{}1194, 1360{}1198, INE-1{}3860, INE-1{}3863, Rt1b{}4303, Rt1c{}4333, smash, Nep2,
CG31549, diver2{}5240, Sec23, CG2182, asRNA:CR44093, Sec20, Osi2, Osi14, S{}1237, dpr11, zen, CG1105, CG1965, asRNA:CR45908, Gld, alpha-Est8, Nlg3, CG2641, invader3{}1256, 1360{}1257, Arl8, lncRNA:CR45550, mRpL1, PNKP, COX7AL,
CG11741, mRpS18A, CG31460, lncRNA:CR43130, 1360{}1270, by, MED6, Naa80, CG8516, CG9467, CG8526, CG12420, CG42795, Irp-1B, Rrp46, Cyp12e1, H{}2835, lncRNA:CR46008, CG12594, Cad87A, Hsp70Ab, S{}1293, aurA, CG3281, Tango9,
Tk, KLHL18, dpr15, Octbeta2R, kar, CG32473, I{}1353, CCHa2, asRNA:CR17025, lncRNA:CR45914, asRNA:CR46354, CG31337, Cht5, tRNA:Phe-GAA-1-7, tRNA:Phe-GAA-1-6, lncRNA:CR43642, CG3061, CG9631, su(Hw), cv-c, eff, CG14857, Kpc1, CG42542, Spn88Eb,
Mau2, CG45218, mir-2c, mir-13a, FBtr0304297_df_nrg, FBtr0304397_df_nrg, FBtr0472713_df_nrg, FBtr0472761_df_nrg, CR31292, lncRNA:CR45641, pad, SF2, CG10311, CG31279, tRNA:Thr-AGT-1-4, Decay, lncRNA:iab4, mir-iab-8, mir-iab-4, FBtr0304423_df_nrg, FBtr0304424_df_nrg, FBtr0304521_df_nrg, FBtr0304522_df_nrg, EMC2A, CG3534,
Irc, Sf3a1, CG18213, Trm7-32, bdwf, Patr-1, kuk, CREG, Lgr1, Alg1, tinc, repo, CG7142, l(3)05822, CG7685, CG31122, hemo, CG43210, ChAT, VAChT, 1360{}4814, Cyp12a4, CG5555, myd, cry,
lncRNA:CR46393, CG17751, CG6195, CG31220, 1360{}5722, CG4572, CG4686, PIG-L, Stat92E, Fancd2, tRNA:Thr-CGT-1-3, Ktl, hdly, Tirant{}1399, FBgn0083984, Mitofilin, mRpL35, CG5391, Sar1, Nop56, mats, Nrx-1, CG45049, Dcr-1, CG6985,
Nepl14, Nha2, Cow, Rassf, CenB1A, Irk2, SPE, Gdh, CG12268, CG13607, shps, INE-1{}2285, CG6356, lncRNA:CR45662, CG13627, CG46316, polybromo, Esp, CG7016, stac, fd96Cb, Vps33B, lncRNA:CR45910, CG5079, Npl4,
fid, dysf, Cipc, CG12290, CG6154, CG14246, CG5815, gb, CG5938, unc80, Hsdl2, RpL4, BCAS2, Nepl19, Nepl21, Slu7, lncRNA:CR45030, yem, Ctl2, eEF1gamma, SP1029, Cnx99A, jockey{}1450, Dop1R2, Pcd,
asRNA:CR46082, CG9747, CecC, Fer1HCH, CG15536, aralar1, jockey{}1461, blood{}1462, 1360{}1463, CG15544, CanA1, mesh, CG1544, qless, CG1750, spn-F, nyo, CG1774, CycG, Med, Tbca, INE-1{}4034, INE-1{}4037, 1360{}1479, INE-1{}4139,
RpS3A, Arl4, lncRNA:CR46488, 1360{}Syt7[1502], Rnf11, dati, 1360{}1514, Asator, INE-1{}5952, INE-1{}6009, fd102C, 1360{}6430, sv, 1360{}1571, 1360{}1565, TART-B{}1567, HeT-Tag{}6280, INE-1{}5510, CG13377, l(1)sc, ase, arg, su(sable), CG16989, lncRNA:CR44779,
CG14629, MTPAP, Tsp2A, CG14795, inc, Scgdelta, Rbcn-3B, Edem1, lncRNA:CR45478, SmydA-8, CG3091, gt, Pdfr, Vha36-3, per, CG3588, pogo{}30, VhaAC39-1, CG2938, Glos, lva, lncRNA:CR44833, CG42749, CG3309, Usp16-45,
Vsx2, Mlc-c, mir-3645, FBtr0309643_df_nrg, FBtr0309644_df_nrg, Rab18, jockey{}3023, CG3149, CG16721, CG12236, dtn, CG12219, CG3847, Marf, Pat1, ND-ASHI, Fum1, CG14442, CG3168, C3G, Nf-YC, xit, Setd3, lncRNA:CR44084, Inx7,
cm, sloth1, sloth2, CG12541, CG4607, spidey, snz, hdm, Ykt6, Tbh, CG2278, ND-75, CG10555, org-1, Cp36, CG12081, CG44325, CCT2, His3.3B, BCL7-like, l(1)G0320, RpS28b, lncRNA:CR45540, lncRNA:CR45542, Sp1,
lncRNA:CR45602, 1360{}94, asRNA:CR44894, CG34408, CG12643, l(1)G0289, stx, Tango5, BTBD9, Atg8a, lncRNA:CR45624, CG1637, v, CG1537, CG11122, Ran, Dlic, CG44422, Evi5, dy, regucalcin, Usp7, HeT-A{}1875, LIMK1, Fpgs1,
asRNA:CR45623, CG4004, Flad1, lncRNA:CR45018, IP3K2, GstT4, tth, Grip91, lncRNA:CR42861, Clic, ben, diver{}121, tRNA:Arg-TCG-2-1, tRNA:Ser-CGA-1-1, dpr8, CG14411, CG12539, CG9522, CG9514, CG9512, CG14406, lncRNA:CR44831, CG5541, HB{}134, Lsd-2,
1360{}136, Ahcy, CG11655, CG7860, sordd1, CR44383, CycD, CG9992, CG4239, hang, FBgn0267912, mthl1, CG4768, wcy, CG16700, CG4991, beta-Spec, CG6398, lncRNA:CR44691, CG6788, lncRNA:CR15061, wgn, lncRNA:CR45514, htk, INE-1{}4976,
Dora, CG34330, CG7990, CG7889, INE-1{}5590, kek5, Naa15-16, mRpS14, asRNA:CR44340, CG12237, Ranbp21, Elys, Ubqn, Dop2R, lncRNA:CR45465, Rab10, l(1)G0004, lncRNA:CR45059, Dd, CG1486, asRNA:CR45612, GATE{}211, hopper{}246, l(1)G0196, INE-1{}3087,
lncRNA:CR43962, 297{}262, INE-1{}3108, Cda4, INE-1{}3271, 1360{}3690, su(f), CG17162, Su(Ste):CR42430, 1360{}6442, Su(Ste):CR45796, 1360{}6445, 1360{}6459
